Organism: Mus musculus
Source: Alliance of Genome Resources disease annotations
Evidence codes: IEA electronic annotation

Associated genes (1):
- Tshr (thyroid stimulating hormone receptor): implicated via orthology, IEA based on TSHR (Hsa)

Disease: nonautoimmune hyperthyroidism
A hyperthyroidism that is characterized by passive transfer of maternal autoantibodies and that has material basis in heterozygous mutation in the thyroid-stimulating hormone receptor gene (TSHR) on chromosome 14q31.
Identifier: DOID:0081101
Synonyms: nonautoimmune hyperthyroidism, autosomal dominant; nonautoimmune hyperthyroidism, congenital; Toxic Thyroid Hyperplasia, Autosomal Dominant
Parent terms: is a autosomal dominant disease; is a hyperthyroidism
